regulation of immune system process
Macaca mulatta, Gene Ontology annotations

Any process that modulates the frequency, rate, or extent of an immune system process.

Identifier: GO:0002682
Parent terms: is a regulation of biological process
Regulates: regulates immune system process
Child terms with annotated genes: regulation of antigen processing and presentation (12); regulation of tolerance induction (8); negative regulation of immune system process (351); positive regulation of immune system process (756); regulation of leukocyte migration (153); regulation of leukocyte activation (352); regulation of immune effector process (269); regulation of mature B cell apoptotic process (2); regulation of mast cell apoptotic process (1); regulation of neutrophil apoptotic process (3); regulation of immune response (792); regulation of activation-induced cell death of T cells (3); regulation of hemopoiesis (228)
Aspect: biological process
Further genes annotated only to more specific terms: 1157
Evidence codes: IBA biological aspect of ancestor; IEA electronic annotation

Genes annotated directly: involved in, IEA (18):
- ZNF683 (zinc finger protein 683)
- CASP8 (caspase 8)
- ISG15 (ISG15 ubiquitin like modifier)
- DNAJA3 (DnaJ heat shock protein family (Hsp40) member A3)
- CSF1R (colony stimulating factor 1 receptor)
- DUSP10 (dual specificity phosphatase 10)
- RAB7B (RAB7B, member RAS oncogene family)
- SIAE (sialic acid acetylesterase)
- FCGR2A (Fc gamma receptor IIa)
- CD274 (CD274 molecule)
- FCGR2B (Fc gamma receptor IIb)
- CRYBG2 (crystallin beta-gamma domain containing 2)
- IL2RA (interleukin 2 receptor subunit alpha)
- TLR3 (toll like receptor 3)
- BANK1 (B cell scaffold protein with ankyrin repeats 1)
- THY1 (Thy-1 cell surface antigen)
- ORM1 (orosomucoid 1)
- CD40LG (CD40 ligand)

Genes annotated directly: involved in, IBA (35):
- ZNF510 (zinc finger protein 510)
- ZBTB37 (zinc finger and BTB domain containing 37)
- CD200R1 (CD200 receptor 1)
- ZBTB26 (zinc finger and BTB domain containing 26)
- BCL6B (BCL6B transcription repressor)
- ZNF572 (zinc finger protein 572)
- ZBTB34 (zinc finger and BTB domain containing 34)
- LOC720024 (uncharacterized LOC720024)
- ZNF337 (zinc finger protein 337)
- ZBTB39 (zinc finger and BTB domain containing 39)
- PIP (prolactin induced protein)
- ZBTB14 (zinc finger and BTB domain containing 14)
- GGT1 (gamma-glutamyltransferase 1)
- ZBTB20 (zinc finger and BTB domain containing 20)
- ZBTB6 (zinc finger and BTB domain containing 6)
- HIC2 (HIC ZBTB transcriptional repressor 2)
- CEACAM4 (CEA cell adhesion molecule 4)
- LOC708398
- CEACAM5 (CEA cell adhesion molecule 5)
- ZBTB33 (zinc finger and BTB domain containing 33)
- PATZ1 (POZ/BTB and AT hook containing zinc finger 1)
- ZBTB2 (zinc finger and BTB domain containing 2)
- CD200R1L (CD200 receptor 1 like)
- ZBTB35 (zinc finger and BTB domain containing 35)
- CEACAM7 (CEA cell adhesion molecule 7)
- ZBTB45 (zinc finger and BTB domain containing 45)
- BCL6 (BCL6 transcription repressor)
- CEACAM1 (CEA cell adhesion molecule 1)
- CEACAM20 (CEA cell adhesion molecule 20)
- LOC700936 (glutathione hydrolase 1 proenzyme)
- ZBTB17 (zinc finger and BTB domain containing 17)
- ZNF648 (zinc finger protein 648)
- ZBTB25 (zinc finger and BTB domain containing 25)
- ZBTB49 (zinc finger and BTB domain containing 49)
- ZBTB12 (zinc finger and BTB domain containing 12)
